GO term: cytosolic large ribosomal subunit
Species: Caenorhabditis elegans
Database: Gene Ontology annotations
Description: The large subunit of a ribosome located in the cytosol.
Identifier: GO:0022625
Parent terms: is a large ribosomal subunit; part of cytosolic ribosome
Aspect: cellular component
Evidence codes: IBA biological aspect of ancestor; IEA electronic annotation

Genes annotated directly (5):
- rpl-19 (Large ribosomal subunit protein eL19): part of, IEA; IBA
- rpl-30 (Large ribosomal subunit protein eL30): part of, IEA; IBA
- rpl-35 (Large ribosomal subunit protein uL29): part of, IEA; IBA
- rplp-2.1 (Large ribosomal subunit protein P2): part of, IEA
- rplp-2.2 (Large ribosomal subunit protein P2): part of, IEA

Genes annotated directly: part of, IBA (43):
rpl-35A, rpl-37.2, rplp-0, rpl-18, rpl-18A, rpl-27, rpl-37A, rplp-1, rpl-15, rpl-27A, rpl-7A, rpl-4, rpl-28, rpl-32, rpl-10L, rpl-34, rpl-23A.1, rpl-37.1, rpl-11.2, rpl-36A, rpl-21, rpl-24, rpl-26, rpl-31, rpl-17,
rpl-14, rpl-29, rpl-5, rpl-9, rpl-23A.2, rpl-8, rpl-7, rpl-39, rpl-13, rpl-6, rpl-10a, rpl-3, rpl-12, rpl-38, rpl-36, rpl-13A, rpl-23, rpl-11.1
